Organism: Homo sapiens
Source: Orphanet rare diseases and associated genes

Associated genes (1):
- HCFC1 (host cell factor C1): disease-causing germline mutation(s), PMID:24011988

Disease: Methylmalonic acidemia with homocystinuria, type cblX
Identifier: ORPHA:369962
Parent terms: is a Methylmalonic acidemia with homocystinuria
